Organism: Homo sapiens
Source: Alliance of Genome Resources disease annotations
Evidence codes: IAGP association of genotype and phenotype; IEA electronic annotation

Associated genes (8):
- DNAJB1 (DnaJ heat shock protein family (Hsp40) member B1): implicated via orthology, IEA based on SIS1 (Sce)
- DNAJB5 (DnaJ heat shock protein family (Hsp40) member B5): implicated via orthology, IEA based on SIS1 (Sce)
- DNAJB6 (DnaJ heat shock protein family (Hsp40) member B6): implicated via orthology, IEA based on mrj (Dme) | implicated, IAGP
- DNAJB13 (DnaJ heat shock protein family (Hsp40) member B13): implicated via orthology, IEA based on SIS1 (Sce)
- DNAJB2 (DnaJ heat shock protein family (Hsp40) member B2): implicated via orthology, IEA based on mrj (Dme)
- DNAJB7 (DnaJ heat shock protein family (Hsp40) member B7): implicated via orthology, IEA based on mrj (Dme)
- DNAJB4 (DnaJ heat shock protein family (Hsp40) member B4): implicated via orthology, IEA based on SIS1 (Sce)
- DNAJB8 (DnaJ heat shock protein family (Hsp40) member B8): implicated via orthology, IEA based on mrj (Dme)

Disease: autosomal dominant limb-girdle muscular dystrophy type 1
An autosomal dominant limb-girdle muscular dystrophy that has material basis in heterozygous mutation in the DNAJB6 gene on chromosome 7q36.
Identifier: DOID:0110305
Synonyms: autosomal dominant limb-girdle muscular dystrophy 1; AUTOSOMAL DOMINANT LIMB-GIRDLE MUSCULAR DYSTROPHY TYPE 1D (DNAJB6); autosomal dominant limb-girdle muscular dystrophy type 1E; LGMD1D; LGMD1E; LGMDD1
Parent terms: is a autosomal dominant limb-girdle muscular dystrophy
